JHH-5
Homo sapiens, Enrichr library DepMap WG CRISPR Screens Broad CellLines 2019

Set type: genes whose CRISPR knockout reduces the fitness of a cancer cell line
Resource: https://depmap.org/

Genes (348):
AAAS ABCG1 ABHD17A ACTR3 ADAT3 AGAP2 AHCYL1 AKT2 ALG8 AMY2A ANKRD11 ANKS6 ARF1 ARHGAP11B ARHGEF7 ARID2 ARID3A ARMC6 ARPC2 ASF1B ASPM ATG2A ATIC ATP5F1A ATP5MG
ATP5PB ATP5PF ATP5PO BCAN BCL9L BORCS8 BRD8 BRI3 BRMS1 C19orf25 CABP4 CAND1 CARM1 CARS2 CCP110 CD101 CDC42EP2 CDK2AP2 CDK4 CEACAM6 CEBPA CENPP CEP135 CEP55 CEP68
CERCAM CHKA CHLSN CHTF18 CLK2 CLPS CNIH2 CNN1 COA5 COA6 COP1 COQ5 COQ7 COX10 COX18 COX19 COX4I1 COXFA4 CPAMD8 CPAP CS CTNNB1 CYB5R4 CYFIP1 DARS2
DCPS DDA1 DDX28 DERL2 DET1 DMAC1 DNAJA1 DNMT1 DOLPP1 DPF2 DPPA2 DPPA5 EBI3 EEF1E1 EML2-AS1 EP300 EPC1 EPC2 ESRRA EXT2 EXTL2 FADD FADS2 FAM86C1P FAM89B
FBN3 FBXW11 FDX1 FIS1 FLT3LG FOXA1 FOXD2 FOXRED1 GABPB1 GANAB GATAD2A GATB GATC GLRX3 GNG3 GPR137 GPR61 GSTP1 GTF3C3 GTPBP10 GTPBP8 H2BC3 HAPLN2 HNF1A HNF4A
HNRNPUL2 HOMER3 HS6ST1 HSP90AB1 IBA57 ICMT INS IRS2 ISYNA1 KBTBD2 KCNA10 KCNC4 KCNK4 KCNN1 KCTD10 KDM4A KIF15 KIF18B KIF2C KRT6A KRTAP5-9 LARP4 LCE1E LCMT1 LDLR
LIN28B LRRC32 LST1 LTBP3 MAD2L1BP MAJIN MAP3K11 MAPKAP1 MAST3 MBD3 MBD3L2 MCAT MDC1 MEX3A MIB1 MICOS13 MIDN MRM2 MRPL1 MRPL22 MRPL23 MRPL37 MRPL46 MRPL47 MRPL51
MRPS18C MRPS2 MRPS28 MS4A6A MS4A8 MSRB1 MTA2 MTERF3 MTERF4 MTFMT MTG1 MTRF1L MTRNR2L1 MUS81 MYBPHL NAA40 NDUFA10 NDUFA5 NDUFA9 NDUFAF1 NDUFAF4 NDUFAF7 NDUFB2 NDUFB3 NDUFB5
NDUFB7 NDUFB9 NDUFC1 NDUFC2 NDUFS1 NDUFS3 NDUFS7 NDUFS8 NDUFV1 NDUFV2 NFE2L2 NGDN NIPBL NME6 NOA1 NPAS4 NPIPB5 NPM3 NSUN4 NUDT22 NUDT8 NUP58 OPA1 OR4A47 OR4C16
OR4D9 OR4S1 OR5L2 OST4 PACS1 PALB2 PCED1B PCNX3 PDCD6IP PDE12 PDE4A PDS5A PGLYRP1 PGM3 PGPEP1 PI4KB PIK3CA PITPNM1 PLAAT5 PLEKHN1 PMM2 POC1A POLG PPIAL4D PPME1
PPP1R14B PPP6R3 PRAMEF17 PRAMEF5 PRDX5 PRODH2 PRUNE1 PSG8 PTCD1 PXN PYGM PYURF RAB10 RAC3 RASGRP2 RBM4 RBX1 RCE1 RCOR2 RELA RFX1 RHEB RHPN1 RNASEH2A RNF41
RNH1 RPIA RPUSD4 RRAGA RREB1 SCGB1D1 SCGB2A1 SDHAF1 SEMA6B SIPA1 SLBP SLC1A5 SLC25A33 SLC33A1 SLC35B2 SLC35E2A SLC39A10 SMARCA4 SNRPA SNX32 SOS1 SP2 SPDYE1 SPICE1 SSBP4
STK40 STT3A STT3B STX4 STXBP3 SUPT20H TADA1 TADA2B TAF5L TAF6L TEAD3 TEPSIN TFB1M TIGD1 TIMM17A TIMMDC1 TM7SF2 TMED1 TMEM165 TMEM240 TMEM245 TOMM70 TRIB1 TRIM48 TRIM49C
TRIM71 TRIP13 TRIT1 TRMT10C TRMT61A TUBB4A TUFM TYMS UBE2G2 USE1 UXS1 VDAC1 VPS72 WARS2 WASHC3 WDR83OS XYLT2 ZBTB7A ZC3H10 ZDHHC22 ZEB1 ZFAND5 ZNRD2
